# NADH kinase activity

Organism: Aspergillus nidulans FGSC A4
Source: Gene Ontology annotations
Aspect: molecular function
Evidence codes: IBA biological aspect of ancestor; IEA electronic annotation

Catalysis of the reaction: ATP + NADH = ADP + 2 H+ + NADPH.

Genes annotated directly (1):
- ANIA_08837 (NADH kinase POS5): enables, IBA; IEA

Identifier: GO:0042736
Parent terms: is a kinase activity; is a phosphotransferase activity, alcohol group as acceptor
